Gene list: Polymicrogyria
Species: Homo sapiens
Database: Enrichr library DisGeNET
Set type: genes associated with a disease
Resource: https://www.disgenet.org

Genes (109):
- PHGDH (phosphoglycerate dehydrogenase)
- PEX16 (peroxisomal biogenesis factor 16)
- TMTC3 (transmembrane O-mannosyltransferase targeting cadherins 3)
- IGF1 (insulin like growth factor 1)
- PSAT1 (phosphoserine aminotransferase 1)
- B4GAT1 (beta-1,4-glucuronyltransferase 1)
- POMT2 (protein O-mannosyltransferase 2)
- SF3B4 (splicing factor 3b subunit 4)
- TUBB4A (tubulin beta 4A class IVa)
- OCLN (occludin)
- PEX6 (peroxisomal biogenesis factor 6)
- TCTN2 (tectonic family member 2)
- KIF5C (kinesin family member 5C)
- SCN3A (sodium voltage-gated channel alpha subunit 3)
- PIK3R2 (phosphoinositide-3-kinase regulatory subunit 2)
- POMT1 (protein O-mannosyltransferase 1)
- TUBA1A (tubulin alpha 1a)
- PEX14 (peroxisomal biogenesis factor 14)
- ERCC1 (ERCC excision repair 1, endonuclease non-catalytic subunit)
- USP18 (ubiquitin specific peptidase 18)
- EML1 (EMAP like 1)
- TUBB2B (tubulin beta 2B class IIb)
- PEX5 (peroxisomal biogenesis factor 5)
- FKRP (fukutin related protein)
- GFM1 (G elongation factor mitochondrial 1)
- B3GALNT2 (beta-1,3-N-acetylgalactosaminyltransferase 2)
- EEF1A1 (eukaryotic translation elongation factor 1 alpha 1)
- PLAUR (plasminogen activator, urokinase receptor)
- ATP6V1A (ATPase H+ transporting V1 subunit A)
- FLNA (filamin A)
- SNAP29 (synaptosome associated protein 29)
- ADAMTS4 (ADAM metallopeptidase with thrombospondin type 1 motif 4)
- PIK3CG (phosphatidylinositol-4,5-bisphosphate 3-kinase catalytic subunit gamma)
- GPHN (gephyrin)
- PEX13 (peroxisomal biogenesis factor 13)
- FIG4 (FIG4 phosphoinositide 5-phosphatase)
- SEPTIN5
- POMGNT2 (protein O-linked mannose N-acetylglucosaminyltransferase 2 (beta 1,4-))
- COL18A1 (collagen type XVIII alpha 1 chain)
- PEX3 (peroxisomal biogenesis factor 3)
- TUFM (Tu translation elongation factor, mitochondrial)
- SRPX2 (sushi repeat containing protein X-linked 2)
- SRD5A3 (steroid 5 alpha-reductase 3)
- ERMARD (ER membrane associated RNA degradation)
- RTTN (rotatin)
- PEX2 (peroxisomal biogenesis factor 2)
- DAG1 (dystroglycan 1)
- WDR62 (WD repeat domain 62)
- AHI1 (Abelson helper integration site 1)
- ACTG1 (actin gamma 1)
- PIK3CB (phosphatidylinositol-4,5-bisphosphate 3-kinase catalytic subunit beta)
- MECP2 (methyl-CpG binding protein 2)
- NSDHL (NAD(P) dependent 3-beta-hydroxysteroid dehydrogenase NSDHL)
- NEDD4L (NEDD4 like E3 ubiquitin protein ligase)
- BORCS5 (BLOC-1 related complex subunit 5)
- CCDC88A (coiled-coil and HOOK domain protein 88A)
- ATP6V1E1 (ATPase H+ transporting V1 subunit E1)
- CPT2 (carnitine palmitoyltransferase 2)
- GH1 (growth hormone 1)
- KATNB1 (katanin regulatory subunit B1)
- RAB18 (RAB18, member RAS oncogene family)
- CRPPA (CDP-L-ribitol pyrophosphorylase A)
- PEX11B (peroxisomal biogenesis factor 11 beta)
- TH (tyrosine hydroxylase)
- CTSB (cathepsin B)
- AKT1 (AKT serine/threonine kinase 1)
- INPP5E (inositol polyphosphate-5-phosphatase E)
- TUBA1B (tubulin alpha 1b)
- HSD17B4 (hydroxysteroid 17-beta dehydrogenase 4)
- AKT3 (AKT serine/threonine kinase 3)
- DYNC1H1 (dynein cytoplasmic 1 heavy chain 1)
- FH (fumarate hydratase)
- RECQL4 (RecQ like helicase 4)
- PI4KA (phosphatidylinositol 4-kinase alpha)
- RAB3GAP2 (RAB3 GTPase activating non-catalytic protein subunit 2)
- PIK3CD (phosphatidylinositol-4,5-bisphosphate 3-kinase catalytic subunit delta)
- CCND2 (cyclin D2)
- PEX26 (peroxisomal biogenesis factor 26)
- BMPER (BMP binding endothelial regulator)
- ZNHIT3 (zinc finger HIT-type containing 3)
- EHMT1 (euchromatic histone lysine methyltransferase 1)
- TUBA8 (tubulin alpha 8)
- TUBB (tubulin beta class I)
- POLR3B (RNA polymerase III subunit B)
- NHEJ1 (non-homologous end joining factor 1)
- GPSM2 (G protein signaling modulator 2)
- KIFBP (kinesin family binding protein)
- MBOAT7 (membrane bound acylglycerophosphatidylinositol O-acyltransferase MBOAT7)
- PTEN (phosphatase and tensin homolog)
- POMGNT1 (protein O-linked mannose N-acetylglucosaminyltransferase 1 (beta 1,2-))
- COL4A1 (collagen type IV alpha 1 chain)
- RXYLT1 (ribitol xylosyltransferase 1)
- ACTB (actin beta)
- ARHGAP31 (Rho GTPase activating protein 31)
- PAX6 (paired box 6)
- LARGE1 (LARGE xylosyl- and glucuronyltransferase 1)
- KLHL15 (kelch like family member 15)
- KIAA0586 (KIAA0586)
- POMK (protein O-mannose kinase)
- ADGRG1 (adhesion G protein-coupled receptor G1)
- FKTN (fukutin)
- PIK3CA (phosphatidylinositol-4,5-bisphosphate 3-kinase catalytic subunit alpha)
- PEX10 (peroxisomal biogenesis factor 10)
- PEX12 (peroxisomal biogenesis factor 12)
- PEX1 (peroxisomal biogenesis factor 1)
- IBA57 (iron-sulfur cluster assembly factor IBA57)
- PEX19 (peroxisomal biogenesis factor 19)
- TUBB3 (tubulin beta 3 class III)
- ATP6V0A2 (ATPase H+ transporting V0 subunit a2)
